OSR1 (odd-skipped related transcription factor 1)
Homo sapiens, ChEA3 tissue library, fibroblast

Content: genes co-expressed with the factor in samples of this tissue

Co-expressed genes (300):
TGFBR3, PLPP3, RNH1, IGFBP6, TNXB, CST3, PPL, GUK1, RTL8C, FCGRT, SERPINF1, LRRN4CL, MPG, CCN5, DPP7, AKR7A2, RCAN2, HSD3B7, PLEKHF1, S100A10, CTSA, HTRA1, PRSS23, CAPG, CAVIN3,
ECM1, YIF1B, SLC38A5, AHNAK2, GRN, VAT1, CTSL, CDON, SHISA5, PIGT, SUMF1, TSPO, FST, PEPD, NAPRT, ZDHHC1, CRTAP, PDLIM2, WNT16, MVP, MRGPRF, TCN2, GALNS, ST6GALNAC5, SRPX,
COPE, PPP1R14A, TMEM119, HOXB6, ST6GALNAC6, S100A6, TMEM147, PRDX5, PROS1, CD59, GPAA1, ARL2, SERPINE2, SNX21, MAN1A1, MYO1D, CAVIN2, RRAGA, LMNA, GPX4, SHARPIN, S100A16, CYBRD1, ATRAID, AVPI1,
CLDN11, SH3BGRL3, CD99, SHISA4, TBCB, AKR1C3, MYDGF, TSPAN4, DPP4, FEZ1, LMAN2, EMP3, EFNB1, TNFRSF1A, NTN1, ADH1B, RNASET2, LRRC32, GNPTG, EGLN2, PDGFRL, SLIT3, SLC9A9, TMSB4X, LURAP1L,
EDEM2, DNPH1, LGALS3, YIF1A, PCOLCE, MAF1, CCDC51, SFXN3, DGCR6L, COPS7A, INPP1, GAS6, IGSF10, ISCU, KEAP1, LDOC1, ANXA5, PEX10, CRAT, TK2, CYC1, RABAC1, FBXL15, CLU, SIGMAR1,
NRN1, HEXA, CARD16, GLMP, ARRDC1, ACE, TSSC4, PLCD1, TMEM35A, EFEMP2, TMEM115, TRIM47, SLC35B2, RP11-407A16.1, ACVRL1, HYAL2, TRADD, ZCCHC24, SVIL, FBLN2, STX10, NCSTN, RASSF2, ELOVL1, VSTM4,
SHISAL1, BAD, FNDC4, TPST1, RAB34, NR1H2, ZNF524, TMBIM1, MRGPRE, OVCA2, IFFO1, DOLK, FUCA2, HOXB3, SPR, PTGFR, YWHAQ, GPX1, HEXB, APMAP, DNM1P47, PDGFRA, DDAH2, CD68, MAP1LC3A,
B4GAT1, PPT2, XG, PTTG1IP, SLC39A13, GALNT11, DDOST, CLTA, PAM, SLC67A1, TPRA1, RHOC, DYRK1B, TMEM9B, WDR81, PRKAG1, ABHD14A, IDUA, TMEM43, MXRA8, HAGHL, SDF4, C19orf33, TOM1, PYROXD2,
PLPP1, ARPC1B, CTSD, WNT2, SNX17, CHMP6, SNED1, RECK, ME3, ISLR, NPDC1, ST6GALNAC4, SIRT2, PLK2, PEX6, GLT8D1, SUMF2, GLB1, KCNK2, NDUFAF8, SPATA18, JOSD2, ZBTB45, ACKR4, FASTK,
ETHE1, LRRC41, NCBP2AS2, ARF5, CD9, NGEF, INPP5K, FUCA1, STEAP3, EPHB3, IL17RC, ABCA6, CTSF, YIPF3, KDSR, CHLSN, FLYWCH2, METTL26, FPGS, BBLN, PLEKHO2, TIMP1, HSF1, CSF1, LYNX1,
FAM32A, SCAND1, SIGIRR, LAMA4, NICOL1, DAP, TSPAN3, FBXW5, TMEM256-PLSCR3, CH507-9B2.3, RBP4, ARMCX1, TPP1, TMED3, KCNK15, ITM2B, CLIC1, MN1, VASN, TPST2, SIRT6, GPER1, PGLS, PNMA1, NPC2,
SLC66A3, S100A3, NAGLU, OR1L3, CLMB, TRPV2, TMEM129, STUB1, OR1L1, OST4, MAPKAPK3, DKK3, PDGFRB, LARP6, C22orf31, LSS, POMT1, LAPTM4A, LRRC17, RAMP3, SCP2, ASL, GDF5, TAX1BP3, FERD3L
